BUD27
Saccharomyces cerevisiae, YeastEnrichr library PPI Hubs BioGRID 2018

Set type: interaction partners of the named gene

Genes (112):
SSB1, MFT1, PGK1, GTA1, SAT4, TMA17, EGD2, MEK1, BDF1, DEF1, RPA190, FMP27, SGS1, TEF1, MET4, MPS2, TSC11, NOT3, KSS1, NCA2, BMS1, FMP32, CHM7, GLC7, ATG1,
TLG1, LHS1, ISR1, YCK2, RPC25, MDM1, MPT5, TIF11, JIP5, KKQ8, GIS1, CRM1, RPB10, VMA4, ESC1, IME2, FPR1, NHP10, GDS1, PEP1, TEF2, TEF4, RPC40, CNM67, BCK1,
DHH1, FRK1, TUB2, VPS54, RPS4A, ERP3, KEL1, RPA135, VAM6, CSM3, RPO21, CDC12, RPO31, MGA2, PIG2, SPC24, ITC1, RPT5, CPR1, SIR4, YKE2, MKK1, TEA1, NTR2, HSK3,
HSL1, RET1, GIM4, REC107, TAF8, TPK1, KSP1, STV1, LNP1, CIK1, PAN1, SIS1, FUS3, RUD3, ZRG8, SHE9, JIP4, GIS2, HDA2, SEC2, PKH3, CCR4, CTK2, BUD27, YAP1,
HYP2, PKH2, STH1, CDC3, SSK2, SNF7, RPA49, END3, DAD2, ERG1, RPB5, YCK1
